Phenotype: decreased histone H3-K4 dimethylation during G0
Species: Schizosaccharomyces pombe
Database: PomBase single-locus phenotype annotations
Description: A cellular process phenotype observed in the vegetative growth phase of the life cycle in which dimethylation of lysine at position 4 of histone H3 occurs to a lower extent than normal during G0 phase.
Identifier: FYPO:0006693
Synonyms: decreased histone H3 K4 dimethylation during G0; decreased histone H3-K4 dimethylation during cell quiescence; decreased histone H3-K4 dimethylation during quiescence; decreased histone H3K4 dimethylation during G0; decreased histone H3K4me2 during G0; decreased histone lysine H3 K4 dimethylation during G0
Parent terms: is a abnormal chromatin organization during G0; is a abnormal histone methylation

Genes whose perturbation gives this phenotype (1):
- sam1 (S-adenosylmethionine synthetase): sam1-1 (amino_acid_mutation, Not assayed or wild type, Western blot assay) PMID:30240645
